# combined oxidative phosphorylation deficiency 33

Organism: Homo sapiens
Source: Alliance of Genome Resources disease annotations
Evidence codes: IAGP association of genotype and phenotype

A combined oxidative phosphorylation deficiency that has material basis in homozygous or compound heterozygous mutation in the C1QBP gene on chromosome 17p13.2.

Associated genes (1):
- C1QBP (complement C1q binding protein): implicated, IAGP

Identifier: DOID:0111495
Synonyms: C1QBP-related condition; COXPD33
Parent terms: is a autosomal recessive disease; is a combined oxidative phosphorylation deficiency
